# Meier-Gorlin syndrome

Organism: Homo sapiens
Source: Alliance of Genome Resources disease annotations
Evidence codes: IEA electronic annotation

A syndrome that is characterized by bilateral underdevelopment of the external ear, short stature, absent or underdeveloped patellae and severe prenatal and postnatal growth retardation.

Associated genes (7):
- ORC1 (origin recognition complex subunit 1): implicated via orthology, IEA based on ORC1 (Sce)
- BMP5 (bone morphogenetic protein 5): implicated via orthology, IEA based on Bmp5 (Mmu)
- CDC45 (cell division cycle 45): implicated via orthology, IEA based on CDC45 (Sce)
- MCM5 (minichromosome maintenance complex component 5): implicated via orthology, IEA based on MCM5 (Sce)
- CDC6 (cell division cycle 6): implicated via orthology, IEA based on cdc6 (Dre)
- GINS3 (GINS complex subunit 3): implicated via orthology, IEA based on PSF3 (Sce)
- ORC4 (origin recognition complex subunit 4): implicated via orthology, IEA based on ORC4 (Sce)

Further genes annotated to more specific terms (4):
- CDT1 (chromatin licensing and DNA replication factor 1)
- DONSON (DNA replication fork stabilization factor DONSON)
- GMNN (geminin DNA replication inhibitor)
- ORC6 (origin recognition complex subunit 6)

Identifier: DOID:0060306
Synonyms: ear, patella, short stature syndrome; EPS; microtia, absent patellae, micrognathia syndrome
Parent terms: is a syndrome; is a Congenital Microtia; is a Micrognathism; is a Growth Disorders
Child terms with annotated genes: Meier-Gorlin syndrome 9 (1); Meier-Gorlin syndrome 10 (1); Meier-Gorlin syndrome 8 (1); Meier-Gorlin syndrome 1 (1); Meier-Gorlin syndrome 2 (1); Meier-Gorlin syndrome 3 (1); Meier-Gorlin syndrome 4 (1); Meier-Gorlin syndrome 5 (1); Meier-Gorlin syndrome 6 (1); Meier-Gorlin syndrome 7 (1)
